tfiiib
Homo sapiens, Harmonizome dataset GeneRIF Biological Term Annotations

Set type: biological term
Association: gene-biological term associations from literature-supported statements describing functions of genes
Measurement: association by literature curation

Genes (8):
MAPK9, MAPK8, PTEN, BRF1, BDP1, MYC, MAF1, TBP
